TG(18:4(6Z,9Z,12Z,15Z)/20:4(8Z,11Z,14Z,17Z)/18:4(6Z,9Z,12Z,15Z))
Homo sapiens, Harmonizome dataset HMDB Metabolites of Enzymes

Link: http://www.hmdb.ca/metabolites/HMDB55507
Set type: metabolite
Association: protein-metabolite associations by manual literature curation
Measurement: association by literature curation

Genes (34):
PLB1, SLC27A1, P4HB, PNLIP, LPL, CEL, CES1, MTTP, PNPLA4, CPT1A, LIPA, LIPF, LIPG, LIPE, LIPC, APOE, PNLIPRP2, CPT2, CD36, DGAT2, MGLL, APOA1, PNPLA3, CETP, CPT1B,
MOGAT1, MOGAT2, PNLIPRP1, DGAT1, APOC3, APOA5, APOA4, APOB, MOGAT3
